Organism: Escherichia coli K-12
Source: Gene Ontology annotations
Aspect: cellular component
Evidence codes: EXP inferred from experiment; IDA direct assay; IEA electronic annotation

Genes annotated directly (4):
- Ag43: located in, EXP PMID:22466966; IEA
- bamC (outer membrane protein assembly factor BamC): located in, IDA PMID:22683355
- eno (enolase): located in, IEA
- yfaL (putative autotransporter adhesin YfaL): located in, IEA

Further genes annotated to more specific terms (17):
- acrA (multidrug efflux pump membrane fusion lipoprotein AcrA)
- acrB (multidrug efflux pump RND permease AcrB)
- acrD (multidrug efflux pump RND permease AcrD)
- acrE (multidrug efflux pump membrane fusion lipoprotein AcrE)
- acrF (multidrug efflux pump RND permease AcrF)
- emrA (multidrug efflux pump membrane fusion protein EmrA)
- emrB (multidrug efflux pump membrane subunit EmrB)
- emrK (tripartite efflux pump membrane fusion protein EmrK)
- emrY (tripartite efflux pump membrane subunit EmrY)
- hyaA (hydrogenase 1 small subunit)
- hyaB (hydrogenase 1 large subunit)
- hyaC (hydrogenase 1 cytochrome b subunit)
- mdtA (multidrug efflux pump membrane fusion protein MdtA)
- mdtB (multidrug efflux pump RND permease subunit MdtB)
- mdtC (multidrug efflux pump RND permease subunit MdtC)
- tamB (translocation and assembly module subunit TamB)
- tolC (outer membrane channel TolC)

GO term: cell surface
The external part of the cell wall and/or plasma membrane.
Identifier: GO:0009986
Synonyms: cell associated; cell bound
Parent terms: is a cellular anatomical structure
Child terms with annotated genes: external side of plasma membrane (17)
